# Coloboma Of The Retina

Organism: Homo sapiens
Source: Harmonizome dataset DisGeNET Gene-Disease Associations
Set type: disease
Association: gene-disease associations curated from genetic association studies
Measurement: genetic association by data aggregation from genome-wide association and other genetic association studies

Genes (58):
- ACTB (actin beta)
- AHI1 (Abelson helper integration site 1)
- AKT1 (AKT serine/threonine kinase 1)
- B3GLCT (beta 3-glucosyltransferase)
- BCOR (BCL6 corepressor)
- BMP4 (bone morphogenetic protein 4)
- C12orf57 (chromosome 12 open reading frame 57)
- C2CD3 (C2 domain containing 3 centriole elongation regulator)
- CASK (calcium/calmodulin dependent serine protein kinase)
- CC2D2A (coiled-coil and C2 domain containing 2A)
- CCDC22 (CCC complex scaffolding subunit CCDC22)
- CEP120 (centrosomal protein 120)
- CEP290 (centrosomal protein 290)
- CEP41 (centrosomal protein 41)
- CHD7 (chromodomain helicase DNA binding protein 7)
- CHN1 (chimerin 1)
- CLDN19 (claudin 19)
- COL25A1 (collagen type XXV alpha 1 chain)
- DACT1 (dishevelled binding antagonist of beta catenin 1)
- FGF3 (fibroblast growth factor 3)
- GDF3 (growth differentiation factor 3)
- HHAT (hedgehog acyltransferase)
- INPP5E (inositol polyphosphate-5-phosphatase E)
- KDM2B (lysine demethylase 2B)
- KIAA0586 (KIAA0586)
- MAFB (MAF bZIP transcription factor B)
- MKS1 (MKS transition zone complex subunit 1)
- NAA10 (N-alpha-acetyltransferase 10, NatA catalytic subunit)
- PAX2 (paired box 2)
- PAX6 (paired box 6)
- PIGL (phosphatidylinositol glycan anchor biosynthesis class L)
- PORCN (porcupine O-acyltransferase)
- PTEN (phosphatase and tensin homolog)
- PUF60 (poly(U) binding splicing factor 60)
- RAB18 (RAB18, member RAS oncogene family)
- RAB3GAP1 (RAB3 GTPase activating protein catalytic subunit 1)
- RAB3GAP2 (RAB3 GTPase activating non-catalytic protein subunit 2)
- RARA (retinoic acid receptor alpha)
- RBP4 (retinol binding protein 4)
- RPGRIP1L (RPGRIP1 like)
- SALL1 (spalt like transcription factor 1)
- SALL4 (spalt like transcription factor 4)
- SEMA3E (semaphorin 3E)
- SHH (sonic hedgehog signaling molecule)
- SOX2 (SRY-box transcription factor 2)
- SPINT2 (serine peptidase inhibitor, Kunitz type 2)
- TBC1D20 (TBC1 domain family member 20)
- TBX22 (T-box transcription factor 22)
- TFAP2A (transcription factor AP-2 alpha)
- TMEM138 (transmembrane protein 138)
- TMEM216 (transmembrane protein 216)
- TMEM231 (transmembrane protein 231)
- TMEM237 (transmembrane protein 237)
- TMEM67 (transmembrane protein 67)
- WASHC5 (WASH complex subunit 5)
- YAP1 (Yes1 associated transcriptional regulator)
- ZEB2 (zinc finger E-box binding homeobox 2)
- ZNF423 (zinc finger protein 423)

Link: https://www.disgenet.org/browser/0/1/0/C3540764
